SAMM50 (Homo sapiens): relations recorded in MSigDB transcription factor motif sets

SAMM50 has its expression controlled by FOXO4; MAF; NF1; POU3F1.